MPO Gene-Phenotype Associations
Organism: Mus musculus (genes given as human orthologs)
Source: Harmonizome
observed phenotypes of transgenic mice collected from mouse phenotyping studies

CTNNB1, TIGAR (abnormal small intestinal crypt cell proliferation; anomaly in the ability of the cells that make up the tubular intestinal glands found in the mucosal membranes of the small intestine to undergo expansion by cell division (Mammalian Phenotype Ontology, MP_0010157))
ADM, CALCRL, TLR3, TYROBP (abnormal postimplantation uterine environment; failure of the uterus to undergo the changes necessary to support pregnancy following implantation of the embryo (Mammalian Phenotype Ontology, MP_0009669))
LMNA, NCOA6 (abnormal sebaceous gland number; any anomaly in the number of the holocrine glands that secrete sebum into the hair follicles, or in hairless areas into ducts (Mammalian Phenotype Ontology, MP_0013190))
BMPER, CCN2, GLI2, NFIB, PTHLH, TRIP11 (small lung saccule; reduced size of the transient dilations of the developing alveolar (or transient) ducts, which transform into a transitory alveolar duct as soon as it develops further branches; the last transitory saccule formed on each pathway is a terminal saccule that develops into an alveolar sac after birth (Mammalian Phenotype Ontology, MP_0010827))
GLIS3, INSM1, NKX2-2, PDX1, TLE3 (abnormal pancreatic epsilon cell morphology; any structural anomaly of the endocrine cells found in the Islets of Langerhans that produce the hormone ghrelin (Mammalian Phenotype Ontology, MP_0009189))
CDKN2D, CEACAM16, COL11A2, SLC26A4 (nonsyndromic hearing loss; An auditory system disease that is associated with permanent hearing loss caused by damage to structures in the inner ear and/or the middle ear, which is not associated with other signs and symptoms. (Human Disease Ontology, DOID_0050563))
CCR6, FCAMR, IGHM (abnormal follicular dendritic cell antigen presentation; anomaly in the ability of follicular dendritic cells to process and present antigen to B lymphocytes (Mammalian Phenotype Ontology, MP_0008198))
ADCY1, LEF1, NR2F1 (absent barrels in primary somatosensory cortex; missing pattern of the discrete functional units of the somatosensory cortex that processes tactile information derived from the vibrissae (Mammalian Phenotype Ontology, MP_0000862))
GTF2IRD1, HSPG2, SKI, TCOF1, WDR19 (absent frontal bone; absence of the bone forming the forehead and roof of the eye orbit (Mammalian Phenotype Ontology, MP_0004376))
APEX2, CHD2, PRKDC (increased cellular sensitivity to x-ray irradiation; increased incidence of cell death following exposure to X-ray irradiation (Mammalian Phenotype Ontology, MP_0002879))
BHLHA15 (hemorrhagic ascites; the presence of bloody or blood-stained serous fluid, frequently resulting from metastatic carcinoma, in the peritoneal cavity (Mammalian Phenotype Ontology, MP_0013184))
RET (absent kidney medulla; failure of the inner portion of the kidney, normally consisting of the renal pyramids, to form (Mammalian Phenotype Ontology, MP_0011438))
COL2A1, NKX3-2, PAX1, ROR2 (vertebral body hypoplasia; underdevelopment or reduced size, usually due to a reduced number of cells, of the main cylindrical portion of the vertebra ventral to the vertebral canal (Mammalian Phenotype Ontology, MP_0004667))
BDNF, GAL, NGFR, NTF3, NTF4, NTRK2 (small l4 dorsal root ganglion; reduced size of the L4 spinal ganglion (Mammalian Phenotype Ontology, MP_0001021))
POU1F1 (abnormal pituitary gland apoptosis; change in the timing or the number of any pituitary gland cells undergoing programmed cell death (Mammalian Phenotype Ontology, MP_0013343))
DACT1 (abnormal coccygeal vertebrae morphology)
BACH2 (abnormal klrg1+ cd4 alpha beta t cell number; anomaly in the number of CD4+ alpha beta T cells that express KLRG1, a marker of effector/memory and regulatory T cells (Mammalian Phenotype Ontology, MP_0013156))
KLB (small gallbladder; reduced size of the gall bladder, the organ that serves as a storage reservoir for bile (Mammalian Phenotype Ontology, MP_0005675))
IKZF1, PAX5, RAG1, TCF3 (absent pro-b cells; absence of the progenitor cells of the B cell lineage, with some lineage specific activity such as early stages of recombination of B cell receptor genes, but are not yet fully committed to the B cell lineage until the expression of PAX5 occurs (Mammalian Phenotype Ontology, MP_0008187))
FOXC2, KDR, PTPN14, SYK, TIE1 (lymphatic vessel hyperplasia; overdevelopment or increased size, usually due an increased number of cells in lymphatic vessels (Mammalian Phenotype Ontology, MP_0004106))
PSIP1 (absent epididymal fat pad; absence of the encapsulated adipose tissue associated with the epididymis (Mammalian Phenotype Ontology, MP_0008901))
PRCP (decreased femoral fat pad weight; less than average weight of the encapsulated adipose tissue associated with the femur (Mammalian Phenotype Ontology, MP_0009291))
MOSPD3 (papillary muscle hypoplasia; underdevelopment or reduced size, usually due to a reduced number of cells, in the papillary muscle (Mammalian Phenotype Ontology, MP_0004061))
RHCG, SLC26A4, UMOD (abnormal urine ammonia level; any change in the amount of ammonia in urine (Mammalian Phenotype Ontology, MP_0011734))
SLC19A3 (abnormal thiamin level; any anomaly in the concentration of thiamine (vitamin B1), a water soluble vitamin present in fresh vegetables and meats, especially liver (Mammalian Phenotype Ontology, MP_0011226))
VAV1 (increased dn2 thymocyte number; increased number of thymocytes that have the cell surface marker phenotype CD4-negative, CD8-negative, CD44-positive, and CD25-positive (Mammalian Phenotype Ontology, MP_0010131))
PAX8 (abnormal thyroid diverticulum morphology; any structural anomaly in the endodermal bud derived from the endodermal epithelium of the embryonic pharyngeal floor (Mammalian Phenotype Ontology, MP_0004662))
BACH2 (abnormal ly6c high monocyte number; deviation in the number of monocytes that express high levels of Ly6C and low MHC class II that represent a subset of circulating inflammatory monocytes that are recruited to infected or inflamed tissues (Mammalian Phenotype Ontology, MP_0013021))
GFI1, HES1, HES5 (increased vestibular hair cell number; increased number of cells in the sensory epithelium of the maculae and cristae of the membranous labyrinth of the internal ear which are normally in synaptic contact with the vestibular nerve (Mammalian Phenotype Ontology, MP_0004327))
SLC8A1 (abnormal mitochondrial matrix morphology; any structural anomaly of the gel-like material, with considerable fine structure, that lies in the matrix space, or lumen, of a mitochondrion, and contains the enzymes of the tricarboxylic acid cycle and, in some organisms, the enzymes concerned with fatty acid oxidation (Mammalian Phenotype Ontology, MP_0011637))
